Organism: Mus musculus
Source: Mouse Genome Informatics, Mammalian Phenotype annotations of single-gene genotypes

Genes whose perturbation gives this phenotype (32):
- Nos3 (nitric oxide synthase 3, endothelial cell): Nos3<tm1Unc>/Nos3<tm1Unc> PMID:19036847
- Dcn (decorin): Dcn<tm1Ioz>/Dcn<tm1Ioz> PMID:11891213
- Tlr4 (toll-like receptor 4): Tlr4<tm1Aki>/Tlr4<tm1Aki> PMID:18974879
- Gcnt2 (glucosaminyl (N-acetyl) transferase 2): Gcnt2<tm1Tmu>/Gcnt2<tm1Tmu> PMID:16107727
- Arhgdia (Rho GDP dissociation inhibitor alpha): Arhgdia<tm1Ytk>/Arhgdia<tm1Ytk> PMID:10498891
- G6pc1 (glucose-6-phosphatase catalytic subunit 1): G6pc1<tm1Jyc>/G6pc1<tm1Jyc> PMID:8640227; G6pc1<em1Jyc>/G6pc1<em1Jyc> PMID:33359667
- Prdx6 (peroxiredoxin 6): Prdx6<tm1Pgn>/Prdx6<tm1Pgn> PMID:12732627
- Ano1 (anoctamin 1, calcium activated chloride channel): Ano1<tm1Jrr>/Ano1<tm1Jrr> PMID:24476694
- Lin7c (lin-7 homolog C, crumbs cell polarity complex component): Lin7c<tm1Dsb>/Lin7c<tm1Dsb> PMID:17923534
- Naglu (alpha-N-acetylglucosaminidase (Sanfilippo disease IIIB)): Naglu<tm1Efn>/Naglu<tm1Efn> PMID:10588735
- Bdkrb2 (bradykinin receptor, beta 2): Bdkrb2<tm1Jfh>/Bdkrb2<tm1Jfh> PMID:11015607
- Xdh (xanthine dehydrogenase): Xdh<tm1Fink>/Xdh<tm1Fink> PMID:19667249; Xdh<renf>/Xdh<renf> PMID:23024809
- Aqp11 (aquaporin 11): Aqp11<sjds>/Aqp11<sjds> PMID:18701606
- Slc4a4 (solute carrier family 4 (anion exchanger), member 4): Slc4a4<tm1.1Slin>/Slc4a4<tm1.1Slin> PMID:21228764
- Rrm2b (ribonucleotide reductase M2 B (TP53 inducible)): Rrm2b<Gt(OST85254)Lex>/Rrm2b<Gt(OST85254)Lex> PMID:15723268
- Bbs10 (Bardet-Biedl syndrome 10): Bbs10<tm1.2Vmar>/Bbs10<tm1.2Vmar> PMID:26273430
- Ddr1 (discoidin domain receptor family, member 1): Ddr1<tm1Wfv>/Ddr1<tm1Wfv> PMID:15200417
- Mocos (molybdenum cofactor sulfurase): Mocos<em2(IMPC)Ics>/Mocos<em2(IMPC)Ics> PMID:35372998
- Mgat5b (mannoside acetylglucosaminyltransferase 5, isoenzyme B): Mgat5b<tm1.1Cfg>/Mgat5b<tm1.1Cfg> PMID:23118208
- Trpv5 (transient receptor potential cation channel, subfamily V, member 5): Trpv5<Hcalc1>/Trpv5<+> PMID:23383183; Trpv5<Hcalc1>/Trpv5<Hcalc1> PMID:23383183
- Tgfb2 (transforming growth factor, beta 2): Tgfb2<tm1Doe>/Tgfb2<tm1Doe> PMID:9217007
- Dact3 (dishevelled-binding antagonist of beta-catenin 3): Dact3<tm1.1Yegc>/Dact3<tm1.1Yegc> PMID:23580654
- Bcl2 (B cell leukemia/lymphoma 2): Bcl2<tm1Dlo>/Bcl2<tm1Dlo> PMID:8170972; Bcl2<tm1Sjk>/Bcl2<tm1Sjk> PMID:8402909
- Nfat5 (nuclear factor of activated T cells 5): Nfat5<tm1Rao>/Nfat5<tm1Rao> PMID:14983020
- Nphs2 (nephrosis 2, podocin): Nphs2<tm1Antc>/Nphs2<tm1Antc> PMID:14701729
- Lamb2 (laminin, beta 2): Lamb2<npht>/Lamb2<npht> PMID:24293254
- Gstz1 (glutathione transferase zeta 1 (maleylacetoacetate isomerase)): Gstz1<tm1Jmfc>/Gstz1<tm1Jmfc> PMID:12052898
- Fan1 (FANCD2/FANCI-associated nuclease 1): Fan1<tm1.1Jrou>/Fan1<tm1.1Jrou> PMID:26980188
- Sugct (succinyl-CoA glutarate-CoA transferase): Sugct<tm1.2Kald>/Sugct<tm1.2Kald> PMID:31722069
- Man2b1 (mannosidase 2, alpha B1): Man2b1<tm1Psa>/Man2b1<tm1Psa> PMID:10400983
- Cdk10 (cyclin dependent kinase 10): Cdk10<tm1.2Kald>/Cdk10<tm1.2Kald> PMID:28886341
- Clec2h (C-type lectin domain family 2, member h): Clec2h<tm1.1Apma>/Clec2h<tm1.1Apma> PMID:35318366

Further genes annotated to more specific terms (16):
Pkhd1 Mks1 Tmem67 Bbs4 Cep290 Ift88 Alms1 Cplane1 Arhgap35 Glis3 Inpp5e Nphp3 B9d1 Cc2d2a Nek9 Wwtr1

Phenotype: abnormal renal tubule epithelium morphology
any structural anomaly of the cellular avascular layer of the renal tubule luminar surfaces
Identifier: MP:0009640
Synonyms: abnormal kidney tubule epithelium morphology
Parent terms: is a abnormal renal tubule morphology; is a abnormal kidney epithelium morphology
Child terms with annotated genes: abnormal renal tubule epithelial cell primary cilium morphology (16)
